# TRRAP (transformation/transcription domain associated protein)

Organism: Homo sapiens
Source: ChIP-Atlas target genes
Method: ChIP-seq peaks within 1 kb of the transcription start site, averaged over public experiments; at most 1,000 genes are listed

Genes ranked by mean peak score (1000):
RBM17, MTRNR2L8, MTRNR2L2, RGPD2, RGPD1, DDX42, CCDC47, ANKRD13A, MGRN1, PDXDC1, RFX7, EIF3B, DOHH, ZNF300, PRCC, TBL1X, NME1-NME2, NME1, LRPPRC, UQCRH, LRRC41, MTRNR2L10, MTRNR2L9, NDUFS7, TADA3,
ARPC4-TTLL3, ARPC4, UROS, CDIPT, BCCIP, WDPCP, MDH1, POLDIP3, RPL5, ATG101, C19orf53, CCT5, ATPSCKMT, GNB2, FLCN, CLPB, PTDSS1, MTERF3, PEMT, WBP2, NPAS4, METTL1, EEF1AKMT3, AP2S1, PRKCI,
MRPL3, FAM53C, CDC25C, FUS, BOD1, FEM1A, CLTC, EED, COMMD6, UFD1, CDC45, CCDC124, BCL6, TMEM259, PPEF1, C19orf25, ACBD4, LUC7L2, FMC1-LUC7L2, FMC1, PAFAH2, B2M, PMVK, CCDC144A, HSPA6,
NR6A1, SPATA17, GPATCH2, RPL19, SRI, WRAP53, TP53, ZRANB2, TARS1, SLC35E2A, CD164, SLC35E2B, TIGD5, PPP5D1P, KNL1, EEF1D, CALM3, SRD5A1, PIK3R3, GSTA4, POLG, HDAC2, GBA1, DCT, CDK12,
DPP9, RAB29, ATG4C, ZMAT5, UQCR10, DIAPH1, PTBP1, FAM156A, ABCA3, ITFG2, CDON, TTC33, RBL1, VCPIP1, C8orf44-SGK3, VMAC, NDUFA11, ZDHHC5, CALCOCO1, SERBP1, HYAL2, H4C8, ZNF225, PLEKHG2, TARDBP,
TMEM115, NUP205, MRPL24, UQCRC2, ZNF460, SMC3, SUGP1, NDUFB1, MAU2, CPSF2, MYL12A, BZW2, ANKMY2, PSIP1, UCHL3, UNK, TFPT, PRPF31, WASF2, PPAN-P2RY11, PPAN, UFSP2, UCKL1, RPL38, PAXBP1,
DGAT2, UBQLN4, LAMTOR2, DUS3L, CDCA7L, ILF2, OXR1, RPS26, RHBDD3, EWSR1, VIPAS39, AHSA1, HMGN4, MED16, BCAR3, SCAND1, GDI2, TBX6, NMT1, DCAKD, TRRAP, EIF4A2, ATP5MC2, UTP18, MBTD1,
BUB3, ZZZ3, PHF12, ULK4, TUBA1B, RABGGTB, PREPL, CAMKMT, PAK1IP1, C6orf52, ZBTB35, NUDCD1, CCDC90B, CENPN, POLR3E, DDX18, ASH1L, FRAT1, PRMT1, SNX5, MGME1, SIRT4, PRR19, PAFAH1B3, HEATR3,
GABPB2, KMT2D, IFRD2, DNAJB4, TAF15, ANP32E, HSPH1, FOS, EHMT2, C2, FBXO48, APLF, MRPL45, THOC6, HCFC1R1, SF3A3, MTF2, SLC33A2, ING3, CDK16, METTL26, ALDH4A1, YY1AP1, DAP3, EIF2D,
PNMA6E, SF3B3, PPP1R13L, POLR1G, COG4, CFAP418, BUB1B, TSFM, RPSA, SEC24C, RBBP5, UBAP2, RRP15, ZNF354A, TRPC4AP, GTF2H4, NCOA7, SETMAR, NOCT, G6PC3, PES1, MRPL42, LRP6, MSL2, LAMP1,
TSNAXIP1, RANBP10, H4C3, CAND1, INKA2, DDX20, ZNF408, ARHGAP1, USP15, RIOK1, CAGE1, FASTKD4, DHX8, CTH, LUC7L, TRAPPC3, GABPB1, TARBP2, BANP, RAD51AP1, DNMT1, FERRY3, CRTC2, RPP40, TMEM52B,
RPS29, C1orf174, TMA16, RPL36A-HNRNPH2, RPL36A, IARS1, BTK, ZNF335, RPL22L1, TNFAIP1, SEC14L1, RNPS1, IFT20, H4C12, COX7C, CNPY2, MTRNR2L6, NOL8, CENPP, RPL27, PRDX2, TRMT2A, RANBP1, PMS2, EIF3E,
CHMP4B, AIMP2, ATAD2, UIMC1, NAT10, FBXL19, ITPR1, BNIP1, LARP1, TMED1, SYMPK, NEK2, FOXA3, DPH5, TMEM109, MMACHC, CCDC163, SMG5, KMT2A, RIC8B, RPL36, PIH1D1, ALDH16A1, TIMM21, RPL32,
FBXO15, DNAJA3, B4GAT1, SRCIN1, UFC1, STAT3, RPS27A, RNASEK, CLHC1, PKNOX1, HEXIM1, SMARCAL1, ZNF106, WARS2, TMTC3, SCNM1, NUP155, LYSMD1, DDX23, CEP290, PDE12, ORMDL3, NADK2, KICS2, UBFD1,
EARS2, ATF7-NPFF, ATF7, ZNF219, MRM1, RPS24, NDUFS1, GPR108, ELOC, EIF2S3, EEF1B2, KDM3B, CTU1, LARS2, GORAB, SUPV3L1, RPS8, PARK7, GPN3, FAM216A, PSME3, ZFAND3, RBMX, YJU2, TCP11L2,
DMAC2, ATP8A1, PCBP2, TSNAX, DHX33, PDCD6, LANCL2, ATF7IP, ZBTB37, UBE2B, PFDN4, LRIG2, CDKL3, TBC1D17, CACYBP, AKT1S1, DDX21, CCDC86, DRG2, PNN, MICOS13, HSD11B1L, HEXIM2, NAA38, CYB5D1,
C1QBP, TPR, ODR4, NPM1, MYL12B, TSEN54, CASKIN2, MRPL17, HEATR1, GFOD1, DYNC2I2, COMTD1, SYNGR4, SSBP1, HSPA9, RFX2, GET3, FAIM, NACA, IQCH, CCT2, ARAF, AAGAB, USE1, SASH1,
FRAT2, WDR43, TMEM141, SNRPE, H4C11, FUBP1, DNAAF3, ZBTB4, SLC14A2, POLR2A, BOLA1, TMEM183A, STK35, MATR3, EIF4B, CEP128, TIMM22, H2BC4, H2AC6, ARHGAP11A-SCG5, ARHGAP11A, ZNF263, CCDC146, TMEM170A, SH3GL1,
PNPT1, MCM7, AP4M1, TSC2, RPL23A, RIN1, NTHL1, DFFA, UBA1, TRMO, SRSF7, RPGRIP1L, PRRT1, PPT2, POR, FTO, ZBTB11, XKR7, MED23, CDK5RAP2, RCL1, GARS1, ROBO1, PABPC1, NUTM1,
NOP10, VPS52, RPS18, EIF3D, RAB30, MRPS23, GTPBP4, FAM185A, PRPF6, OGA, NLE1, MOCS3, MIA3, DPM1, MLLT1, KDM5C, GFM1, FTL, ADO, TPBG, MTG1, INO80, CCR7, ZCWPW1, RPS13,
RPL37, NUF2, NSUN6, MEPCE, FAM227A, CBY1, ARL5B, UTP3, PHB2, MAOA, CEP63, BRAT1, ANAPC13, TRUB2, NR1H3, COQ4, ACP2, SREK1IP1, RNF145, PSMD3, PRAME, METTL3, CWC27, TOR1A, SFPQ,
PFKFB3, PA2G4, KIF3B, EEF1AKMT4-ECE2, EEF1AKMT4, BRIX1, ALG3, ALG10, ZNF221, PRKCSH, MED11, LAMTOR5, HNRNPA1, ARB2A, ODAD3, CBX5, RANBP2, PSRC1, PCBP1, FUCA2, CSTF1, BTRC, AURKA, TIA1, PSMC4,
NOL7, NOL11, NARF, ALG10B, NICN1, YARS1, SLC49A4, S100PBP, NUP107, NRTN, HSPBAP1, DCP1A, C12orf57, WDR70, TENT4A, SYVN1, SERP1, MLST8, EIF2A, RPS20, PRKDC, POLR2J, MCM4, MAN2C1, GTF3C4,
DDX31, WASF1, PGM2L1, PAN2, GTF2B, CYB5R4, CDC40, ILF3, FBXO33, CALM2, SELENOH, RPIA, NRAS, INTS7, DTL, TMPO, SNRPD1, RTF1, RPF1, MTPAP, HTR5A, TSC1, LINGO1, GFI1B, FDXACB1,
DPH1, CFAP68, MRPL1, LARP4, GNG7, CNIH4, PFAS, BRWD1, SLC4A2, PPP5C, MRPS33, EIF3F, CDK5, ANGEL1, TMEM267, SRSF11, SLC6A9, RPS3, RPL29, NCSTN, LRRC40, COPA, WDR38, TRIM46, NDC80,
MRPS14, MORF4L1, METTL4, KXD1, KRTCAP2, CTR9, ZNF76, SF3A2, PLEKHJ1, FRG1, BICD2, TOMM6, TMEM248, SND1, P3H4, NFIA, MTBP, MRPL13, FKBP10, EEF1A1, NUBP1, KLHL18, KIF9, CZIB, TM9SF4,
RAB11A, FCHSD2, DNAJC28, ALG8, EIF1AD, BLOC1S1, BANF1, SLC41A3, SELENOF, RITA1, PRCP, MTHFD2, HS2ST1, FBXO4, DDX54, DDIAS, YBX3, ZNF444, PSMA1, PRKAB2, NBN, MAPK1IP1L, CHD1L, ZNF839, WNK1,
TIMM17B, TAF1D, SRSF6, RPL10A, PQBP1, KNTC1, KIF2C, ECT2, CENPE, BKGD, ARHGAP39, ZFP36L2, UQCRQ, TRMT1, RBM3, NCLN, HDAC1, GDF9, FMO4, CMSS1, ZBTB40, USP2, MAGOHB, GOLIM4, FKBP3,
CCDC59, POLE3, MTRNR2L1, GRIPAP1, ERGIC2, C9orf43, SLBP, RPL21, NUP153, NHS, HPS1, DDX39B, RPAIN, PRSS21, PPIL1, PBRM1, NUP88, MATCAP2, KANSL3, H4C9, GNL3, CLEC16A, PEX39, ZNF143, UBE2V1,
SCAMP4, RRS1, MYNN, KDM4B, DAB2, ADAT3, TRAF7, TIMM44, RAVER1, NFX1, ANAPC5, TSPAN4, POLR2L, MYO9B, MIS12, LARS1, L3HYPDH, JKAMP, HAUS8, DHX40, DERL2, CYTH1, ZNF785, ZNF384, PSMC3,
POLR1F, OMA1, MXI1, HM13, DAB1, ALG13, LTA4H, ITGB3BP, EFCAB7, CWC25, BCL9, ACBD6, UNC93B1, NOLC1, AHCY, SS18, SNAPC5, POLR2M, NUS1, CXorf58, CCNT1, ADNP, ZWILCH, RPL4, MBNL1,
GORASP2, RNFT1, RNASE4, POLR3D, LIN54, COL1A1, ANG, TBC1D15, SGTA, PYGO2, MTERF1, LOC101928120, HIPK1, ZDHHC6, VTI1A, TRIM44, SUFU, SRP9, RBM48, PEX1, FCSK, ETV6, ACTR1A, SREK1, PWP1,
NOP16, NCDN, MDC1, KIAA0319L, IPO4, HIGD2A, GPATCH4, DNASE2, CERK, CCDC97, ZNG1B, ZNF529, TMEM186, STAG1, SDCCAG8, SCYL3, S100A13, S100A1, PPIP5K2, PMM2, MAZ, GIN1, DRC8, CEP170, AHCTF1,
TTI1, TSACC, TMEM167B, STK10, SRSF2, RPRD1B, RHEB, RECQL, PRDX4, PDCD4, MFSD11, IMP4, GOLT1B, COPS7A, CCT3, VMA22, BASP1, AP3S1, TRA2A, TMEM43, TMEM260, PTOV1, PELP1, PDE4A, CSDE1,
CHCHD4, ATN1, ZCCHC4, TAF1C, SNRPG, SARS2, RPLP0, MRPS12, EIF2AK3, TMCO1, TENT2, SMIM12, SACM1L, MRPS15, MGST3, DNAJC21, CCDC107, BIRC5, ZNF764, VPS45, RPS15, NABP1, KDM4C, HK2, ZNF507,
RUVBL1, NCBP2AS2, NCBP2, KLF16, FBXO31, EIF1B, SLPI, SIRT5, SFSWAP, M6PR, KLRG1, HOXA5, ATR, AP4E1, ZC3H6, UBA52, SEC13, SCAF11, RPL15, PRKACB, PPP2R3B, POLR2J3, NKIRAS1, EXOSC2, CHMP7,
CCNL1, UQCC6, AP1G1, TK1, SLIRP, RPL26, NUDCD2, LEMD3, HMMR, HAUS7, DERL1, ALKBH1, ZNF235, RPL35, RICTOR, NCEH1, LCORL, FBXO34, COX20, CHCHD6, ARPC5L, VKORC1, TM2D1, SEC31A, NDUFS5,
KIF15, KIAA1143, UBB, THOC5, THAP9, SUGT1, PIGBOS1, PIGB, LMAN2, H4C2, COL12A1, CIAO3, ABHD16A, ZBTB45, WEE1, THADA, SVIL, SNX16, SECISBP2, RPL8, RMND1, RALGAPB, PIGW, NUDT5, NOP58,
MYO19, EMSY, EBNA1BP2, DYNLRB2, CFAP57, CDC123, BAG6, DCPH1, UBE2D2, TMEM106C, TMCC2, POLR1B, NR3C1, FBXW5, DEPDC1, C8G, BCAS3, ALOXE3, ZNF202, ZCRB1, TRA2B, STXBP3, PSMA5, PPHLN1, NCAM2,
CTBP2, TDRD3, JOSD2, DNTTIP2, BTN3A2, ARL4A, USP36, TUT1, TRAM1, SLC29A2, RBM18, PTCD3, POLR2C, POLR1A, MRRF, LEMD2, KIFC1, IRF9, GRWD1, GOLGA3, ESAM, ATP5F1E, WDR3, SASS6, RPS12
